Disease: Smith-Lemli-Opitz syndrome
Species: Homo sapiens
Database: Orphanet rare diseases and associated genes
Description: A rare genetic developmental disorder characterized by multiple congenital anomalies (pre- and postnatal growth retardation, microcephaly, male genital anomalies), intellectual disability, and behavioral problems.
Identifier: ORPHA:818
Parent terms: is a Syndromic epicanthus; is a Rare disorder with ptosis; is a Sterol biosynthesis disorder; is a Syndrome with limb duplication, polydactyly, syndactyly, and/or hyperphalangy; is a Malformation syndrome with short stature; is a Multiple congenital anomalies/dysmorphic syndrome-intellectual disability; is a 46,XY difference of sex development due to a cholesterol synthesis defect; is a Syndromic renal or urinary tract malformation; is a Genetic multiple congenital anomalies/dysmorphic syndrome-intellectual disability; is a Craniofacial anomaly with cataract; is a Genetic malformation syndrome with short stature

Associated genes (1):
- DHCR7 (7-dehydrocholesterol reductase): disease-causing germline mutation(s) (loss of function), PMID:20301322
